Gene list: podocytes
Species: Homo sapiens
Database: Harmonizome dataset GeneRIF Biological Term Annotations
Set type: biological term
Association: gene-biological term associations from literature-supported statements describing functions of genes
Measurement: association by literature curation

Genes (113):
- MAGI1 (membrane associated guanylate kinase, WW and PDZ domain containing 1)
- IQGAP1 (IQ motif containing GTPase activating protein 1)
- PLCE1 (phospholipase C epsilon 1)
- MIR1207 (microRNA 1207)
- ADIPOQ (adiponectin, C1Q and collagen domain containing)
- TGFB2 (transforming growth factor beta 2)
- WT1 (WT1 transcription factor)
- HBEGF (heparin binding EGF like growth factor)
- COL4A3 (collagen type IV alpha 3 chain)
- ILK (integrin linked kinase)
- DIAPH2 (diaphanous related formin 2)
- AGT (angiotensinogen)
- S100A4 (S100 calcium binding protein A4)
- SERPINE1 (serpin family E member 1)
- REN (renin)
- CLIC5 (CLIC family member 5)
- TRPC6 (transient receptor potential cation channel subfamily C member 6)
- VEGFC (vascular endothelial growth factor C)
- SDC4 (syndecan 4)
- IGFBP3 (insulin like growth factor binding protein 3)
- KIRREL1 (kirre like nephrin family adhesion molecule 1)
- TNFRSF1B (TNF receptor superfamily member 1B)
- FLT1 (fms related receptor tyrosine kinase 1)
- KDR (kinase insert domain receptor)
- MIF (macrophage migration inhibitory factor)
- INS (insulin)
- MET (MET proto-oncogene, receptor tyrosine kinase)
- NGFR (nerve growth factor receptor)
- FLNA (filamin A)
- CD2AP (CD2 associated protein)
- PRKCB (protein kinase C beta)
- PDGFC (platelet derived growth factor C)
- NTRK1 (neurotrophic receptor tyrosine kinase 1)
- ITGB3 (integrin subunit beta 3)
- LRRC7 (leucine rich repeat containing 7)
- LMX1B (LIM homeobox transcription factor 1 beta)
- NPHS2 (NPHS2 stomatin family member, podocin)
- ACTN4 (actinin alpha 4)
- NOTCH1 (notch receptor 1)
- IL6 (interleukin 6)
- MYO1E (myosin IE)
- NPHS1 (NPHS1 adhesion molecule, nephrin)
- TRPC5 (transient receptor potential cation channel subfamily C member 5)
- RAPH1 (Ras association (RalGDS/AF-6) and pleckstrin homology domains 1)
- GNA12 (G protein subunit alpha 12)
- CCN1 (cellular communication network factor 1)
- AGTR1 (angiotensin II receptor type 1)
- COL18A1 (collagen type XVIII alpha 1 chain)
- FABP3 (fatty acid binding protein 3)
- BRAF (B-Raf proto-oncogene, serine/threonine kinase)
- MYH9 (myosin heavy chain 9)
- PLAUR (plasminogen activator, urokinase receptor)
- INPPL1 (inositol polyphosphate phosphatase like 1)
- AKT1 (AKT serine/threonine kinase 1)
- RHOA (ras homolog family member A)
- CDKN1B (cyclin dependent kinase inhibitor 1B)
- IGFBP2 (insulin like growth factor binding protein 2)
- CD36 (CD36 molecule (CD36 blood group))
- TRPC3 (transient receptor potential cation channel subfamily C member 3)
- HGF (hepatocyte growth factor)
- PODXL (podocalyxin like)
- TP53 (tumor protein p53)
- TGFB1 (transforming growth factor beta 1)
- SYNPO (synaptopodin)
- BMP7 (bone morphogenetic protein 7)
- TTC21B (tetratricopeptide repeat domain 21B)
- PTPRU (protein tyrosine phosphatase receptor type U)
- CCR2 (C-C motif chemokine receptor 2)
- CTNNB1 (catenin beta 1)
- ADAM10 (ADAM metallopeptidase domain 10)
- ANKRD1 (ankyrin repeat domain 1)
- RPS6KB1 (ribosomal protein S6 kinase B1)
- NES (nestin)
- MIR30A (microRNA 30a)
- PRKCA (protein kinase C alpha)
- GAS6 (growth arrest specific 6)
- INF2 (inverted formin 2)
- KCNMA1 (potassium calcium-activated channel subfamily M alpha 1)
- GSK3B (glycogen synthase kinase 3 beta)
- IGFBP1 (insulin like growth factor binding protein 1)
- F2R (coagulation factor II thrombin receptor)
- ITGAV (integrin subunit alpha V)
- MPZ (myelin protein zero)
- CD74 (CD74 molecule)
- CD80 (CD80 molecule)
- NOTCH2 (notch receptor 2)
- SLC2A1 (solute carrier family 2 member 1)
- CLCN5 (Cl-/H+ antiporter 5)
- KLF15 (KLF transcription factor 15)
- CDH13 (cadherin 13)
- MYO1C (myosin IC)
- SLC29A4 (solute carrier family 29 member 4)
- EZR (ezrin)
- DDN (dendrin)
- MTOR (mechanistic target of rapamycin kinase)
- VASP (vasodilator stimulated phosphoprotein)
- AIF1 (allograft inflammatory factor 1)
- EMP2 (epithelial membrane protein 2)
- TNF (tumor necrosis factor)
- SMAD7 (SMAD family member 7)
- JAG1 (jagged canonical Notch ligand 1)
- KLF4 (KLF transcription factor 4)
- SMAD6 (SMAD family member 6)
- NOX4 (NADPH oxidase 4)
- VEGFA (vascular endothelial growth factor A)
- LIMS1 (LIM zinc finger domain containing 1)
- CUBN (cubilin)
- YAP1 (Yes1 associated transcriptional regulator)
- CCL2 (C-C motif chemokine ligand 2)
- SNAI1 (snail family transcriptional repressor 1)
- CMIP (c-Maf inducing protein)
- SDK1 (sidekick cell adhesion molecule 1)
- CD209 (CD209 molecule)
